Set: membrane-bounded vesicle (part 2 of 2)
Species: Homo sapiens
Database: Harmonizome dataset COMPARTMENTS Curated Protein Localization Evidence Scores
Description: Any small, fluid-filled, spherical organelle enclosed by a lipid bilayer. (Gene Ontology, GO_0031988)
Set type: cellular component
Association: protein-cellular component associations by integrating evidence from manual literature curation
Measurement: association by literature curation

Genes, continued:
ALDH3B1, PARD3, MRAS, RFC1, ACADSB, PFKP, PFKM, PFKL, SSR4, APOC2, APOC1, DOCK10, ARPC5L, NIPBL, CKAP4, BCL2L2, ITSN2, NEGR1, TREH, NPHS1, ARG1, TMED4, TMED3, HNRNPC, HNRNPD,
SLC6A13, CD53, SLC11A1, CD5L, GART, GARS1, ATAD2, TCIRG1, SCN11A, FAM20A, FAM20C, EEA1, CHID1, AHCTF1, SH3BGRL, SERINC5, SERINC1, SERINC2, ST6GAL1, FBP2, LAIR1, SCRN2, TMEM205, SLC6A17, SLC6A14,
ELAPOR1, TAC3, HPD, DVL2, ADAM8, RPL4, RPL5, RPL3, SLC32A1, ITM2C, RPL7, APAF1, BPIFB1, CAMK2D, CAMK2G, CAMK2A, CAMK2B, VPS29, RARS1, PTGES3, F11, LCN1, BPI, DNAJC14, DNAJC13,
DNAJC11, EDF1, KIAA0319L, DUOX2, ECH1, HOGA1, SMIM24, OR11L1, RHOT2, NOX3, CNKSR2, TBC1D15, PF4, CACTIN, HSPA13, SCFD1, NR2C2AP, ICAM3, CLRN3, PALM, VNN1, CEP250, PRSS1, PRSS3, AQP6,
AQP7, AQP5, RACK1, DARS1, GLRX3, S100A10, S100A13, S100A14, S100A16, TCTN3, SERPINB13, SERPINB12, UBL3, STK10, STK11, HCRT, SV2A, SV2C, SV2B, KCNMA1, HEATR5B, SIT1, PLCG2, PSMD8, PSMD7,
PSMD6, PSMD1, PSMD3, PSMD2, NACA3P, SPIRE1, SPIRE2, SPATA31H1, CST4, CST5, PLA2R1, CSTA, CRNN, TOMM40, TM7SF3, EXTL2, MAN1A2, HDAC11, CTLA4, PIK3IP1, SYN1, UBE2L3, SLC13A2, SLC13A3, BTN2A2,
BTN2A1, PLAT, PMM2, GRIN1, XPC, PHLDA3, MGRN1, DPT, SYPL1, APP, IGFBP3, CLIC6, CLIC4, CLIC5, CLIC3, AP2A2, VIL1, HILPDA, OLR1, ARHGAP23, GALK1, AKR1B10, PKD2, PKD1, CCL28,
H3-3B, H3-3A, CUX2, RAP1B, RAP1A, LDLR, TFG, RND3, ATP6V0A4, ATP6V0A2, GAL3ST4, SPG11, MARCKS, TMEM109, KRT5, MOGS, INSR, SPTBN5, SPTBN1, CRABP2, RREB1, DUSP23, DUSP26, APOM, APBA1,
MAGEF1, UNC93B1, STAB1, STAB2, ECE1, CAV2, CAV1, PITPNA, PITPNB, JMJD8, APPL1, APPL2, SVIP, ZNHIT6, ZP3, ZP2, ESAM, ERMN, ATP5PD, ATP5PO, CLPS, CPD, CPZ, KRT17, KRT16,
KRT15, KRT14, KRT12, KRT19, KRT18, PKLR, TM9SF2, ACAA2, GRIA3, CMTM6, NDUFA13, GNG5, GNG2, FUZ, LY75, CYBB, CYBA, CTNS, ROR2, KPNA4, KPNA3, B4GALT3, B4GALT5, FCN2, MTCL2,
TMEM187, PSMA3, PDCD5, PDCD2, PRNP, TMEM59, MGST3, GMDS, LSR, MCF2, PIP4K2C, CZIB, CALML3, CALML5, AGRP, ACSM1, TRIM23, KMO, MYL12B, MYL12A, ECM1, ABHD6, TWF2, MAPK14, FZD2,
FZD4, FZD5, ASH1L, RPS18P12, PICK1, PPCS, TBC1D21, SLC27A2, AK2, AK1, TBCA, ITLN1, SKP1, H3C2, H3C3, H3C1, H3C7, H3C8, H3C4, H3C6, H3C12, H3C10, H3C11, SEC11A, ABCA12,
COCH, CDH2, UFM1, FBLL1, TIMP3, TIMP2, DDX5, SLC7A8, HLA-C, SLC7A5, HLA-E, FNDC11, PLOD2, PLOD1, ALDH6A1, TYK2, TST, MST1, EPDR1, FUT6, FUT3, FUT8, ATP5MF, PEX11B, PAFAH1B1,
PAFAH1B3, PAFAH1B2, BLVRB, BLVRA, F13A1, GLRX, SHMT2, JUP, CTNND1, SLC5A5, PIN4, ANXA8L1, NBR1, IGSF11, CDC42SE2, FLG2, CLCA4, NOS3, H3-4, ASL, ATP6V0B, ATP6V0C, COL5A3, LAMP5, COL5A1,
DUT, ALDH2, UQCR10, PARP4, SULT1C2, EPN3, CD82, CD84, GALNT16, GALNT15, KIRREL1, PPL, PRXL2B, LAT2, PTBP1, MYG1, RBKS, NCAM1, REEP2, REEP5, ARL6IP5, PDGFA, PDGFB, PDGFD, DLG1,
FHIT, SZT2, SAR1A, SAR1B, HLA-DMA, IL10RB, DNAJB4, ATP6V0D2, RRAS2, PTPN6, PSMA4, PSMA5, SYNRG, OSTF1, CCNY, NCKAP1, PM20D1, AP4M1, SDHB, DLG4, LHB, AHSA1, GSTO2, FRMPD1, GEMIN4,
TGM1, TGM3, EIF3H, EIF3I, EIF3K, EIF3B, EIF3E, SDSL, DNAJB9, DNAJB1, RNF149, SLC22A5, PADI1, PADI2, ATP6V1C2, ATP6V1C1, INPP5A, GUCA2A, ANXA9, MEST, PFAS, RPL35A, VPS35, ANGPTL1, TCN2,
SCLT1, BANF1, HYOU1, ERAP1, WNT9A, ADGRV1, UCHL1, UCHL3, RARRES2, RARRES1, LANCL1, WNT5B, WNT5A, TRMT10A, SGIP1, POLG, CREB5, LPO, LPL, GALNT2, NLRP4, CD101, KIF1B, C5orf46, LOXL4,
CACNG8, CACNG3, SLC25A25, SNX12, ICAM2, CTDSPL, GPD1, PSAT1, KHK, PLS1, CLASP1, SSPN, SLIT2, MYRIP, PDE8A, TMEM52B, PRDX4, PRDX3, MMRN1, CD33, CD36, CD37, ACADM, GALE, GALC,
GALM, CSNK2B, CD22, CALHM5, FXYD2, FXYD3, RBP5, RHOC, RHOB, RHOA, OGFOD3, NCS1, NRSN2, GRM5, HSPE1, CTTN, EIF2S1, EIF2S3, EFR3A, GK, GPT, DHRS4, DHRS2, ECHS1, PVALB,
CYSRT1, SCIN, TMED10, PRSS23, LXN, RRM2B, WAS, LCK, RNASE3, RNASE7, RNASE6, FGF9, SDC1, SDC4, XYLB, RPL31, TXNDC16, TECTA, ALDH8A1, VEGFC, VEGFB, RHEB, EXOC3, CLCF1, ZNF763,
ABCC1, BOLA2, NDUFB9, NDUFB4, NDUFB3, NDUFB1, PHB1, FNBP1L, EPHB1, ANG, RYR2, SH3GL3, SH3GL2, KPLCE, UGGT1, GAREM2, GPA33, LYPLA2, CYBRD1, P4HB, CAB39L, POFUT4, GAD2, DNHD1, SLC22A6,
EVPL, GEN1, ABCA2, ABCA1, RPH3A, PRR27, CLVS2, IGLC2, GMPPB, PALS2, MYLK, VPS50, CRYAA, PLXNA1, MAP2K1, MINK1, ACY3, SNF8, WIZ, CACYBP, PRPS2, LUZP6, C6orf120, SPN, GOLIM4,
SDK1, THSD4, DPYSL2, TMC6, TMC8, HLA-DPA1, ITGB1BP1, VCL, CLEC14A, DNAJA2, DNAJA1, UTRN, MYO1G, MYO1E, MYO1B, BCR, LGALS9, LGALS8, LGALS7, TAX1BP3, BMP3, CHD2, CAPS, CYRIB, ADH6,
PMVK, DBNL, PHPT1, CYSTM1, SLC37A2, MMP24, GINM1, HLA-DRB3, HLA-DRB1, HLA-DRB4, HLA-DRB5, TBC1D4, KRT78, DDX23, PARD6B, MTNAP1, SPEN, GNAZ, GET3, NCCRP1, H2BC18, H2BC21, SLC44A1, C1S, HBM,
MUC21, XPNPEP3, NAPG, IGFBP6, S100A4, S100A7, S100A6, GNG10, SEC24A, SEC24B, RUVBL1, RUVBL2, DYNC2H1, NUDCD2, NUDT14, STX2, STX7, RPS3A, GNPTG, KIF27, SMURF1, CCDC30, NECAP2, COPG1, PDZK1,
IVL, NEB, PFDN2, TAF1B, ERLIN2, PLP2, MDM2, SYNGR3, CRP, CRK, CR2, AOX1, C1QB, ERP44, VPS26A, MTAP, FTCD, SPP2, RAB26, CD74, NQO1, LEFTY2, SHISA5, ALCAM, TPM4,
TPM3, ETFA, ETFB, TPMT, TOR1B, SLC3A1, FSCN1, ZSCAN23, HPGD, RPL26L1, RPL34, RPL30, PLPP3, SDF4, TNFRSF8, SAMM50, INS, GFPT1, ECHDC1, RPL23A, BSG, PLSCR4, NCKAP1L, CNFN, EEF1E1,
CA2, ROBO2, TRPV6, IARS1, DCTD, SLCO4C1, ALDH16A1, NAA16, UBE2K, UBE2M, COXFA4, CRIM1, SLC26A11, FMN2, SPRR1B, SLC5A12, H2BC5, H2BC6, H2BC7, H2BC8, H2BC4, H2BC13, H2BC14, H2BC15, H2BC9,
H2BC10, TNFAIP3, CSE1L, MARCKSL1, RFTN1, ARHGEF12, H3C13, H3C14, H3C15, SLC39A5, TRIM72, TMEM63A, ACTBL2, CAD, ARSD, ARSL, ARSF, CA6, UFC1, FBLN2, FBLN7, ALYREF, LYNX1, TGFB1, TGFB2,
TGFB3, VAMP1, VAMP5, VAMP7, VAMP8, SLC23A1, HSPH1, FBXO2, SNTB2, MID2, PLXNB2, SLC20A2, NAGK, MFAP4, HBS1L, GYPA, TNFSF13, TNFSF12, TNFSF10, CCT8, CCT7, CCT5, ASPA, CMBL, C1GALT1C1,
CTNNB1, ATP1B3, SNX3, SNX2, GRIA2, GRIA1, SLC30A8, SLC30A7, SLC30A3, SCNN1G, EML5, HLA-DPB1, CNN2, IGKV3D-15, EIF5A, SH3BGRL2, EFNA1, ZNF711, RAB3A, STAU1, COL8A1, CBLC, DPYS, CD300A, C6orf58,
NUDT9, NUDT1, NUDT3, NUDT5, RPLP2, RPLP1, RPLP0, CFAP20, SLC16A1, TTN, SLC15A2, SLC22A13, DDR2, DDR1, DSG2, DSG3, GHRL, ATP5MK, RAP2C, RAP2A, HADHB, PSMC5, PSMC6, RIPOR1, PHB2,
NME3, TIAM2, AIF1L, TPST2, SQSTM1, IFT25, CYP4A11, NRAS, DRC9, SIRPB1, STRIP1, LASP1, SCARB1, RRAS, NCF1C, UPB1, PKD1L3, SRP14, NCF2, NCF1, NCF4, BOLA2B, GLYAT, ACVR1B, PDLIM2,
ZDHHC1, CAPNS1, DYNC2I1, GPR155, PPFIA2, SLC25A3, RTN4, HGS, RTN3, HGF, HUWE1, PKP1, TMT1A, EYS, MBLAC2, PLXDC2, RAB19, RAB18, RAB1B, TINAGL1, SEC23A, URM1, PON3, GFRA4, GFRA1,
EHD2, UGT1A9, UGT1A6, CD163, RIDA, ADIPOQ, C1orf116, CRB3, ENOPH1, FGL1, PRELP, CROCC, SCGB3A1, SCGB3A2, ERV3-1, TXNDC8, CD209, CD207, PPBP, PCYOX1, HAVCR2, ARPC1A, CCN5, TRIM36, PPIL1,
KALRN, MOCS2, CD276, ERG28, CD19, DDB1, FCGR1BP, FCGR1A, IMPA1, METRNL, SLC46A3, AGMAT, STING1, ALOX12, LMAN1, RPS15A, IFITM3, ADGRE5, HPCAL1, PI16, A4GALT, SLC26A6, SLC26A9, CLTRN, SCG5,
SCG3, GIP, COLEC12, IMPDH2, ADAMTS3, RP1L1, CDH6, NPAP1, TSLIG1, SLC5A1, SLC5A2, SLC5A9, CUL4B, EQTN, FMNL1, SEPTIN7, SEPTIN2, YES1, RENBP, KDELR2, ST14, ST13, PLEC, MYO7B, CSRP1,
ATP6V1D, ATP6V1F, ATP6V1H, RAP1GDS1, MVK, ALK, SUCLA2, LILRA5, P3H1, IAH1, CYB5R3, CYB5R1, TGFBR3, TGOLN2, INHBC, CFAP70, OSBPL1A, CRTC2, MALL, MAL2, CD7, PCOLCE2, RYR1, GOLGA7, ENPP6,
ENPP4, ENPP3, TRAP1, SLC6A19, UPK3B, H1-8, PLEKHG5, SERPINH1, RNF11, CAMK4, HIBCH, TMPRSS11B, TMPRSS11D, COX4I1, ATP6V0E1, ATP6V0E2, UQCRC2, GGCT, GJA1, CFHR1, TARS1, TUFM, PSMA6, CPPED1, NDRG1,
NDRG2, NDRG3, SRSF7, SRSF1, SRSF2, CISD1, SRC, PLAUR, NTRK1, PUDP, DNAJC7, DNAJC3, SORT1, CDK5RAP2, BAX, SRP9P1, NUCLEOLIN, ACR, MEP1A, ATP5MG, NCSTN, ANGPT1, HAAO, TAOK1, SLC22A12,
SLC22A11, ARHGDIG, ARHGDIB, CES3, MDP1, FAM3B, SSC4D, AHNAK, VPS41, BLMH, KLK1, CD300E, BPIFA2, AAK1, SNRPN, SNRPB, SNRPE, ZDHHC15, ZDHHC13, PRKAG1, PTER, HINT1, HINT3, PCDHGA10, CTBS,
LIPA, CD300LG, ARFGAP1, COX7A2, RAB4B, ATP6AP1, ACOT7, ACOT2, RBBP9, GABRB2, RNASE4, MLLT3, GNAI2, GNAI3, GNAI1, POMC, GDA, RPS13, RPS11, RPS10, RPS17, RPS16, RPS14, RPS19, RPS18,
PTPRF, PTPRC, PTPRA, PTPRO, IFT20, EIF4A1, PWWP3B, LTBP4, LTBP3, MBD5, CLDN2, CLDN3, CLDN5, VEGFD, LGALS7B, IRF6, SNX29, DDX19B, NRF1, BID, ACMSD, RAB15, NXPE4, HPRT1, ISOC1,
WASL, DSG1, AKR1D1, BBS1, AGA, CTH, ARF4, PRADC1, RAB11FIP2, RAB11FIP5, CD48, CD47, CD46, CD40, KCNG2, SUB1, NUBP1, SCN10A, FCGR2A, OLA1, CUL3, FCER2, ANXA13, CD79B, SLPI,
GFUS, APMAP, PTP4A1, PTP4A2, PA2G4, FAM234A, TOR3A, UACA, ACP5, NPNT, HLA-DRA, MIR1244-1, TACSTD2, STXBP4, CDK1, PRKCI, PRKCH, PRKCA, PRKCB, PRKCD, PRKCZ, RPL14, RPL15, RPL11, SYK,
PDZK1IP1, FAM162A, FAM171A1, SAT2, AKR1E2, NSF, GPR180, GSTCD, NHLRC3, BRSK1, TLR9, PLEKHA7, UBXN6, PLEKHA1, ECI1, SSBP1, POGLUT1, MYH13, MYH14, PGC, GHRHR, CEMIP2, TSPO, SLAMF6, SLAMF1,
IGKV1D-16, SLC9A1, PLCB1, TMEM38A, FAS, OAF, CFTR, SEMA3B, SEMA3G, ZNF253, DERA, C1QTNF9, C1QTNF3, C1QTNF5, HEBP1, HEBP2, OPCML, BPHL, LSP1, A2ML1, MARS1, SPARCL1, GNPDA1, RASAL3, SLC12A2,
SLC12A9, TUBB2A, ATP5PB, PSME1, NAIP, EXOC3L1, CLSTN1, CLSTN3, CDSN, S100P, CASP14, CACNG2, ATP2B1, CACNG4, AASDHPPT, SORL1, DMKN, GSTK1, SERBP1, CYB5A, PCK2, PCK1, ZMPSTE24, ELOB, ST3GAL1,
ST3GAL4, PPM1L, KPRP, CS, SEPTIN11, AP3B2, CD320, PPP1CB, PPP1CA, SRP9, NUCB2, SRPRA, PPP2CA, PPP2CB, ARPC5, ITPR1, IL1RN, PGRMC1, PCDH11X, PTRHD1, TRIP10, NTPCR, PACSIN2, COPA, COPE,
PM20D2, MFRP, THSD7A, PRKRIP1, DAD1, GDF2, ABCB11, MINDY1, PCSK1N, PCDHGC3, SRGAP3, SRGAP2, DLK2, SMC2, ARL8B, ARL8A, GYG1, CSF1, CDC42BPA, CDC42BPB, COASY, IQGAP2, TUBA4A, FIBP, CARMIL1,
CLVS1, KIFAP3, SYT13, SYT11, ATP6V1G1, LAMTOR1, LAMTOR2, LAMTOR3, MVB12B, DDX3X, GPX1, SLC22A8, PILRA, HSPA12A, SNUPN, GPM6A, FH, LAMA2, F3, F5, F8, DYNLRB2, TEX264, C1QC, C1QA,
PKHD1, VSIG4, CSK, CD70, SH3BP4, UGT2B7, BST2, TNIK, HIKESHI, SCAMP2, SCAMP3, TSPAN3, ZNF445, DSTN, GOLM1, SCP2, ARMC9, ARMC3, HSPA2, HSPA5, HSPA9, HNRNPDL, SFT2D2, TMEM192, SHROOM2,
MIOX, UXS1, GCG, RPS4X, DLST, PAXX, VASP, LYPLAL1, SLC25A1, SLC25A5, TPRG1L, IGKV4-1, RPS7, RPS5, RPS3, RPS2, VDAC3, VDAC2, RPS9, RPS8, RPSA, RPL28, RPL24, RPL27, RPL26,
RPL23, RPL22, ACYP1, ACSL4, NEBL, AP1AR, DECR1, TFF2, TFF3, ABCC11, COMMD1, COMMD7, ANO1, C1QTNF9B, RGMA, F11R, GPRASP3, GRID1, SLC1A4, SLC1A1, SLC2A3, JADE2, SRGN, KRT86, STX12,
STX17, DPP6, NDUFB10, MNMIP1, STMN1, BCAM, DUSP3, RBL2, TMEM106B, TMEM106A, SEMA4C, SUMO3, HTRA1, MGAT4A, RSU1, ADGRG2, MYH3, CADM4, CADM1, SCEL, APLP2, GK2, DIP2B, AHCYL1, STUB1,
CAPN2, PRRC2A, CLDN11, PHIP, POLG2, FKBP4, FKBP5, FKBP2, NFASC, IGH, GPX2, GPX4, BEND7, NTM, TUBGCP6, MCFD2, YIPF1, YIPF3, YIPF2, SPTAN1, EIF4E, EFNB1, PI4KA, OXSR1, SND1,
RPL10A, MYO5B, GBP6, OTOF, PTH1R, DDC, APH1B, MT3, SUCLG1, HAO2, GIPC2, PCSK5, ATP7A, NLGN3, IBSP, SVOP, VTI1A, VTI1B, SYPL2, USO1, AXIN2, AXIN1, NRXN1, BMP5, CBY2,
SNX1, SERPINE2, TIRAP, MTMR2, DVL1, SCAMP1, SYNPR, AHNAK2, CADPS2, VPS13A, ZPBP, IFT88, SYT8, SYT9, SYT3, SYT5, SYT6, PCSK9, PCSK4, CRCP, POMT1, TRIM9, SIPA1, SKIL, CHIC2,
NTF3, PATE4, ALS2CL, CAPZA3, IL1B, DRD4, DRD2, DRD3, TBXA2R, ATP6V1E2, BECN1, ITSN1, SLC47A1, RESP18, ULK1, STK16, CTNNA1, SYN2, STON2, RGS19, KCNK9, BIN1, PRF1, ZP1, SLC40A1,
DOC2A, DOC2B, SYCN, DYNLT4, SUN1, CACFD1, PIK3C2B, FSTL3, CLCA1, EPN2, SYTL4, SLC34A1, PLA2G1B, EPS15, SERHL2, NCK1, NCK2, FNDC3A, SPACA1, STK31, BDNF, SYNGR1, SPHK1, BMP7, BMP6,
BMP1, PIKFYVE, AVP, GRIN2B, GRIN2A, LMBRD1, CDK16, OXT, LGI3, NECAP1, UVRAG, ATP8B3, ASPSCR1, PKN1, TSSK2, ZPBP2, GNAT3, CTTNBP2, SFTPC, CHGA, CHGB, PRL, DLD, BGLAP, MTTP,
FFAR4, ATG14, PACS1, EBAG9, AMBRA1, SLIRP, SPESP1, RAB12, SEC23B, GAL, EHD3, CXXC4, RCBTB2, VANGL2, NPPC, TRH, BMF, SCG2, EGFR, SLC5A6, SEPTIN6, MYO7A, CD93, PIGT, FABP9,
AKAP3, PCLO, IZUMO1, LRBA, CAPN11, TEX101, KIT, PIK3C3, CATSPER4, CATSPER3, UQCC1, HAP1, PI4K2A, RPH3AL, SNCA, GKN1, PTPRN2, GLIPR1L1, PLD4, TRIP11, PDPK1, SYT10, SYT17, MAP6D1, OCLN,
RAB3C, TMEM190, GCK, KIF5B, SLC2A8, IQUB, STX1A, KCNQ1, ZG16, YIPF6, USP8
